Organism: Homo sapiens
Source: ChEA3 tissue library, skin
Content: genes co-expressed with the factor in samples of this tissue

Co-expressed genes (299):
WASF2, PATL1, MEF2D, ATN1, CAMTA2, DLGAP4, SAMD4B, FBRS, DVL3, ZFAND3, NCOR2, BCL9L, EEIG1, MAP4, SKI, CIZ1, MBD1, ELF4, ATXN2L, NR1D1, ATF7, MBD6, SYVN1, CRTC2, PPARD,
TMEM131, PLEKHM1, RP11-1166P10.1, SNX33, CCDC9, ARHGAP23, ZER1, CYP2D7, CDC42BPB, SEC16A, CTDSP2, ZNF384, TNFRSF1A, HNRNPUL2, SLC6A9, OSMR, SRP68, ARHGAP35, MBD2, NFIC, UBAP1, MAPRE3, POM121C, SLC9A1, MAPKAPK2,
ZNF592, TRIM25, CNOT12, NCOA6, MARK2, EPAS1, SLC7A1, PTPN23, WDTC1, ACTN4, STIM1, NFIX, SCAMP2, SF1, VPS37C, ZC3H3, MICALL1, SERTAD2, HGSNAT, GPR107, ZDHHC5, CIC, USP36, SCAF4, NHSL3,
MICAL2, MYH9, PACS1, CLSTN1, NDST1, GBF1, ITPRIP, RELA, ATP2A2, RAB11FIP5, MAP2K7, CTDNEP1, SLC22A23, YAP1, MEF2B, RAB7A, POLR2A, RIPOR1, BAZ2A, ANKRD11, GSK3A, BHLHE40, PITPNM3, MTCL2, GNB1,
RARA, DLST, ZMIZ1, WIPF2, ACVR1B, MARF1, CSNK1D, PPP1R18, CNOT3, NFE2L1, MED15, TTC7A, WBP2, NDE1, SRCAP, AC093162.5, RAB5B, ITPR3, ATP6V0C, TNRC18, H1-0, WIZ, HNRNPUL2-BSCL2, LRP10, PCNX3,
SRRM2, CEP170B, CANT1, PPP1R13L, UBE2Z, NECTIN1, MINK1, HNRNPUL1, TMEM127, TICAM1, CASKIN2, MLXIP, ATG9A, AHCYL1, ANKRD52, MARK4, TEF, ZSWIM8, MRTFA, EHD2, ZFP41, ATXN1L, EPS15L1, GPC1, RAI1,
MAP7D1, SPRED2, SLC16A13, ARHGEF34P, LAMP1, FAM120A, TMEM184B, FOXN1, ULK1, CDC42EP1, PPRC1, AP2A2, HIVEP1, RXRB, MAP1LC3B, GSE1, CLPTM1, CREBBP, MGRN1, ALOXE3, PI4K2A, ATP2C2, WNK1, MAPK7, SUFU,
RGP1, HDAC7, FAM168B, ARHGAP21, VAC14, KMT2D, QSOX1, EP300, ADD1, SORBS3, GRHL3, C22orf23, ATF6B, GNA11, PIEZO1, CCDC97, SMURF1, PRKACA, MLLT1, DAB2IP, ATRN, CCDC92, TMEM63B, ARHGEF5, TOM1L2,
ZNF865, DUSP7, KDM1B, ZNF385A, SLC20A2, UBN1, RP11-603B24.2, NPC1, ANP32B, PPP1R9B, SP2, SLC44A2, SRF, CTIF, DOCK6, N4BP1, FHIP2B, MT-ND4L, VEGFA, EGFR, JUP, PLXNB2, RP11-989E6.13, BRD4, NIPAL4,
DPY19L2P5, BRPF3, MPRIP, TOLLIP, TFE3, HIVEP2, RAB35, NLRP1, TBC1D25, KLK4, PABPC1, SAFB, SUN2, PIP5K1A, MAP4K4, EPN1, ZNF628, RCOR1, TPM4, TESK1, ARMH3, PPP3R1, AHNAK2, ZNF319, EHBP1L1,
AARS1, MAFG, NIBAN1, FURIN, REXO1, PRRC2A, PPDPF, ZBTB7A, TPD52L2, COL7A1, PKD1, MAST2, CTAGE4, SH3PXD2A, PGLYRP3, INF2, ARHGDIA, RP11-2C24.9, MYOF, RXRA, CAPNS1, ZBTB4, GTPBP2, TMEM214, SMG7,
CHD3, ABCC1, PTPRF, MSN, EPN2, ZNF598, BCL2L2, HSPB1, NXPH4, MED16, APP, PTPN21, OSBPL5, RP11-690I21.1, RANBP10, SCAF1, KLF13, KDM5C, NPIPA1, MIDN, NCK2, HSF1, TEAD3, TLE5

Transcription factor: FOXJ2 (forkhead box J2)
